# SMARCB1 (SWI/SNF related BAF chromatin remodeling complex subunit B1) (part 2 of 7)

Organism: Homo sapiens
Source: GTRD 20.06
Method: at least one ChIP-seq meta-cluster of the factor in the promoter, -1000 to +100 bp from the transcription start site

Bound genes, continued:
KBTBD7, LRRC58, AC006058.3, CLMP, AC092567.1, MRPS10, BMPER, TXNDC15, KDM7A, TUBB8, HNMT, SCN3B, LINC00881, KANSL1-AS1, ITGA2B, LINC02754, PIP5KL1, LOC100288637, TWNK, ENSG00000233639, UNC80, CIZ1, RNA5S17, MT1E, TTC27,
COG3, SHBG, SLC7A8, SZRD1, AC108002.1, ADAMTSL5, NFASC, LGI2, DUS1L, PIWIL2, SKIC8, FUNDC2, EIF4E3, SLC25A25, SGSH, MEX3D, IGDCC3, TOB1, TMEM135, ENSG00000281348, LINC02594, TOX4, SCG5, NRXN1-DT, LRGUK,
ENSG00000260031, EPS8, TMA16, ENSG00000238279, AC135050.5, LOC124900414, ENSG00000261002, H3C6, LINC02961, PHF13, TBCK, SNX17, ENSG00000279183, FOXJ2, COTL1, TTPAL, FAM227B, SRP14, HECTD3, SRSF10, TGFB1I1, NISCH, DBN1, MVB12A, RAP2B,
CACYBP, LINC00426, ENSG00000178882, CCDC71, LINC02018, FENDRR, SH3PXD2B, TNFRSF11B, GPHRB, MTHFS, ZNF66, MIR7111, VPS26C, PDGFRB, DEUP1, PAWRP1, GBA1LP, SIRT3, CHCHD2, HIPK1, GBE1, DDX42, FSD1, KCTD20, TBR1,
TTC9B, AKR1C2, NDUFB1, PPP1R12A, FARS2, AC013731.1, DIRAS2, ENSG00000248161, NEDD9, FCSK, GAPDH, MID1IP1, PCYT2, USP36, AL353708.3, SLC35E2B, CXXC5, CASP6, DDX23, AC127522.1, ZNF321P, PDAP1, TSHZ3, DCP1B, PISD,
ZNF521, SFXN2, ENSG00000283263, RCN3, KANSL3, TMSB4X, OPLAH, ENSG00000279489, PPP2R2D, ALDH18A1, ATAD5, OXNAD1, MPV17, CAT, GEMIN8, ZSCAN2, LOC124903031, SNRPN, BAD, ANK1, DPAGT1, ENSG00000272192, FAM218A, DCHS2, ENSG00000234636,
VSTM2A, KNTC1, UTS2B, MIR6070, CD44, RICTOR, AC099554.1, RFESD, ZNF501, MIDEAS-AS1, CCDC25, SCYL1, AL592166.1, NUDT1, NFE2, PTPRE, AC117383.1, RELT, PPP1CB, ENSG00000262879, LCOR, GPSM1, CAPRIN1, MICOS13, SALL1,
SECISBP2L, GMEB1, MYLIP, ERH, AL591222.1, CCT2, ZNF34, MAGIX, ENSG00000223509, ENSG00000280440, AC104461.1, IL20, AC093904.1, ZNF567, CCNDBP1, IFT140, KCNJ8, RTTN, COMMD1, LIMS1, MAT2A, WAS, ENSG00000253552, SFXN5, KC6,
SCP2, NFXL1, RPLP2, GNAQ, PLEKHM2, RNU6-1158P, RNF216, ENSG00000255513, GPRIN1, NCBP1, ENSG00000247844, MC1R, PITHD1, ZC3H13, SOAT1, JUN, LINC00303, SLC35A1, METTL9, MIR3155A, ENSG00000273596, AC007686.3, ENSG00000275461, FAHD2A, HEATR5B,
MIR4328, ZNF8-DT, ERICH6-AS1, ZBTB17, LMO4, COMMD5, FCHO2, RN7SL774P, EVI5, MNMIP1, MAP1A, MT-TF, GPR137, UBTD1, SELENOI, MORC2, PRR15, ENSG00000254481, ABCA1, LOC105376713, ENSG00000226819, PDF, ZBTB45, EXOC5, TAOK1,
AFG3L2, TUBB8P4, CCDC86P2, STX2, ENSG00000260493, Vault-3, ENSG00000268784, NARS2, TRAPPC1, RAD54B, MTHFD2, MTCL3, ST6GAL1, PRR12, ENSG00000280400, BTN3A1, TBC1D22A, PSMC5, NECTIN1, GRK4, ENSG00000215110, LOC124909376, ENSG00000215464, ENSG00000196741, LYRM4,
CCDC149, AC004233.2, CA10, ZNF155, ZNF672, HIST1H3C, NIPSNAP3A, POLA2, GYS1, ZGRF1, SLC12A5, TRMT112, WIPI2, ENSG00000256028, TMX2, WDR91, BAG3, AC144836.1, G3BP2, TOP3A, POLE4, MBD5, METTL22, TRIM25, ZFP69,
TBL2, ENSG00000260899, GPR160, RFX3, WNT10B, ENSG00000267952, KAT6A, ZNF532, AL354919.1, TRIT1, TSPAN5, LINC00933, PRRC1, ADCY6, LCORL, TBC1D3P1-DHX40P1, ENSG00000267082, HMGA2-AS1, ENSG00000215006, RNF38, NAXE, CDR2, EFCAB6, NUDT17, RTEL1-TNFRSF6B,
SESN2, WWP1, IWS1, ELF3, ZFYVE19, SHFL, SCRN2, ENSG00000254233, ENSG00000163602, ZNF775, SESN1, AL121985.1, SLC29A2, ENSG00000206090, NUP107, ENSG00000152926, GRB7, CCDC175, ZNF496, LPAR3, RN7SL408P, PIK3R2, SLC16A6, FN1, RPS2P37,
ENSG00000224786, FAM161B, MAK16, RBBP5, SLC47A1, SPINK8, BICRA, AC093083.1, CCDC102A, SHLD3, PAQR9, POFUT2, RPS6KL1, CRABP2, TPH2, ENSG00000233806, AC007637.1, SCAMP3, NEK6, NCOA2, CTNS, RNVU1-21, C2CD5, TRPC7, LRRC27,
MED4, LOC101927259, LOC124901405, LEO1, KIAA1217, ENSG00000257169, VAT1L, TSC22D4, TIMM50, ENSG00000276185, ENSG00000250602, PGCKA1, RIT1, KCNIP2, SUB1, GOT1, C1orf162, ENSG00000278982, MYCBP2-AS1, PDLIM1, MIR4787, LRCH4, NHSL1, MARCKS, ADCY3,
AC005586.2, ZDHHC14, SSC5D, KMT2D, AP5Z1, ATE1, PPP1R13B-DT, ENSG00000252787, CEP57L1, GPRC5B, ARHGAP40, HIF1A, RPL12, ENSG00000259474, RAB35-AS1, AC005323.1, ENSG00000248458, AC121338.2, LOC100507250, MIR152, ZZZ3, PHETA1, LOC124900476, RPL3P4, AC005332.1,
FGF7, YWHAH-AS1, ZFPM1, LOC105375623, ARGLU1, ENSG00000225914, TMEM53, GBA2, TESK1, CHEK1, KRT19, DDX18, RILPL1, ZNF318, ENSG00000255517, USP45, TTC23L, ABRACL, ENSG00000275386, TRPC1, SLC35B4, GNG5, GALNT7-DT, EMC7, OSBP,
RBM12B-DT, RABAC1, NT5C, ENSG00000260778, ANKRD33BP1, UBE2O, ENSG00000225173, CERS5, RNU6-92P, PRKCE, SNORD24, GAS1, ENSG00000177337, HOTAIRM1, AC078828.1, DNAH12, PLD6, CUTA, ADORA1, FOSL2-AS1, H2AC10P, ZNF317, TPGS2, SSBP3, KCTD1,
PTPN14, RNF207, ERLIN2, TMEM259, ENSG00000273331, AL121987.1, ENSG00000280311, AC096577.1, TRAV10, ROCK2, ENSG00000273345, ERG28, KIAA0753, MIR574, FBN3, SLC6A9, TUBAP10, SOCS1, ACSS2, HDGFL2, AC008750.5, SRP14-DT, ZNF530, RIDA, RBM39,
MRPL32, GPR6, FLJ33534, SPMIP8, FMNL1, ENSG00000263963, ENSG00000280326, ENSG00000249673, MIR635, AC005229.4, FNDC3A, ARF6, FZR1, PHF3, SCARF2, P4HTM, HEXIM2, ZDHHC3, H3C8, ARF5, MAMDC4, CASP8, C1orf56, LSM11, INO80E,
ENSG00000272410, HEATR6, GLI4, AURKAIP1, RAB33B, LINC00472, TTC39A-AS1, ENSG00000281311, CTRB2, SNORA78, CDH18, PDHB, CEBPB, MCM9, RNU6-173P, LOC124907878, DEK, ENSG00000234283, TRAV12-2, ELOVL2, IL5, INO80B, TMEM102, MPZL3, FAM222A,
RAB5IF, FBXL7, MSLN, ENSG00000267532, MIA2-AS1, ECHDC1, YPEL4, PRELID1, GLI2, FBXO16, SEPTIN4, GCC2, MAP3K5, MIR3681HG, ZFAT, AIFM2, AC026471.1, ZNF875, PRR15L, LOC124903398, MAGEA11, SUGCT, MSL2, MANBAL, DCTN3,
TMEM30A-DT, MGLL, C18orf54, PDLIM7, UTP18, USP33, STXBP4, CD52, ENSG00000260156, LRRC37B, ZG16B, FAM193A, RIOK3, ADGRL1, STIM1-AS1, SPIN1, SLC4A5, SCML1, ENSG00000172014, AC009097.4, RN7SKP193, STAU2-AS1, TENM3, ZNF69, AC015813.4,
RPS8, SRRT, ENSG00000259068, TBCD, EPM2A, SLC35C1, AL451085.1, ATP5MC3, PLAT, NDST4, HCG20, IDH3B, OAT, UBR7, XRCC6, SPAST, AL135905.1, PACSIN2, ARSL, BTN3A3, ARMCX4, SEC22A, GOLGA1, GLIPR1L1, MMAB,
SYT11, EPS15-AS1, BLCAP, LOC105370103, FBXO43, ADD1, ZNF566, STIL, AC092468.1, CCDC163, RPL34-DT, POMK, DNASE1, TSHR, ENSG00000233747, HTT, RBM12B-AS1, TARBP2, TTC12, NFIC, GFPT1, NELFB, AC104777.1, ENSG00000272931, MIB2,
SERPINI1, ADTRP, DBP, MTNAP1, GGA2, CISD2, ADGRB2, THEM6, AC006449.6, STAG3, TOPBP1, ZFP62, IGF2R, FADS1, SLC36A1, TSPAN11, ENSG00000239944, EMP3, FOXB1, MGAT4B, FAAP24, BBS12, ENSG00000158169, EMC1-AS1, SLC22A23,
ENSG00000277108, AL354892.1, TMEM209, MIA2, AJUBA, PHYHIPL, POMC, RAB2B, CHID1, LOC100506235, PLS1, AC018653.1, CCDC88C-DT, AC008897.2, CWC15, TTC38, THBS1, DNAH11, NRG1, MARK3, ABCG4, ILRUN, CCPG1, WDR31, NME2P2,
RARRES1, AL359397.1, ABCB4, CD200, HABP2, GLOD4, SMU1, RPH3AL, ZNRD2, AC004895.1, ENSG00000186301, ENSG00000260565, WWC2-AS2, AC012306.2, ZNF724, LINC01003, SH3PXD2A-AS1, SCD5, DDX52, SEC22C, DNAJB6, AC099811.5, SUV39H1, STK33, DOLPP1,
ARHGAP9, NR1H2, YTHDF3, ZFP64, TACC2, BAIAP2L1, PPP1R21, MCM5, KPNA4, MAP1B, ANKDD1B, AL138995.1, ZSCAN31, EXOC8, ENSG00000233766, THSD4, TLE1-DT, TRIM65, SMARCC2, ENSG00000258704, MIR3678, CTNNBIP1, ENSG00000253912, TMEM178B, ENSG00000235151,
ADAMTS16, COA6, CACNB3, RCL1, ENSG00000249599, ZNF529-AS1, BMS1P4-AGAP5, MAP3K8, LFNG, MIR9-1HG, ALDH7A1, MSC, ENSG00000280422, CCDC142, WDR25, RELA, PTPN23-DT, MRC2, ENSG00000267312, MTCO3P12, TIAM1, EMC8, FTCDNL1, DIP2A, BACH2,
FAM157A, GRIN2A, LOC101928796, IKBKB, SLC1A4, CHROMR, RAB4B, ABHD14A-ACY1, SRSF3, ENSG00000242162, KLF11, RPL21P126, MRPS11, CYP1B1-AS1, VMA22, CAV2-DT, ENSG00000175170, AC139530.1, ENSG00000225864, ENTPD5, NFE2L1, RNU11, ZNF557, AL390066.1, AC008738.1,
AL683887.1, LAMB3, AL590822.1, SLX4, NBEAL1, GMPPA, SCRIB, LRFN2, OTOP2, CLEC11A, AC010205.1, GTF2A1-AS1, FLJ16779, ZC3H7B, ENSG00000277460, IGFBP5, REEP5, PLD2, ENSG00000267120, RPL19, POLE, FAM216A, FLRT3, INSYN2A, OR7A5,
LOC124900431, AGTPBP1, PBLD, GRB10, C5orf34, WDR11-DT, CENPM, ENSG00000260057, ENSG00000257847, PAQR4, DDX39B, TMEM38A, ZNF252P, SLC51B, TRIM56, ATP10D, MLLT11, LPP, PDPR, ENSG00000280717, AC133552.5, ADGRG1, LINC02482, SNX30, UBE2T,
SELENOW, MAPRE1, LINC03143, NPPC, AL392172.1, VTCN1, MSI2-AS1, WRAP73, NUDT2, CAP2, JMJD4, ABCG2, MRPS16, ADRA1D, ARG2, CYBRD1, CMPK1, SNX27, EEF1D, CALB2, STAG2, SRR, CEP41, SNTB2, CCNB2,
ZNF230, PPP1R3G, NF2, IFT52, GLCE, STK3, STXBP6, SDF2L1, FAM228B, TNRC6A, CREB3L2, RFX2, SIPA1, MED18, UTP14A, PRADC1, ZSCAN16, POP1, AFG1L, ENSG00000268889, NDUFA9, AC087190.2, GET3, ZSCAN29, ENSG00000267905,
OTOR, MILIP, CLDN24, ENSG00000227036, AC098934.4, UBE2G1, ENSG00000258457, MAML2, AC026691.1, COA7, RUSF1, EVL, EIF2B1, STRADB, CXADR, MBOAT2, IL12A-AS1, TMEM184B, PLCD3, CSDE1, LOC101929536, RMI2, AIF1L, NALF2, AKAP17A,
AC011891.2, LOC101927702, JAK2, HSPA5, TMEM185A, ITIH4, PDXK, RAB33B-AS1, HACL1, ENSG00000257622, ZC3H4, DOP1B, ENSG00000275198, RAMP1, ENSG00000254552, RAB6C-AS1, ENSG00000257830, TOB2, MIR100HG, TOX, SLC35A4, H4C2, IGHMBP2, AXL, ALK,
AL136309.4, RF02164, WFS1, ENSG00000261575, SEC22B, PIAS3, TDH-AS1, KCTD11, ETV7, LNP1, RBX1, TBC1D13, AC064836.3, DHPS, SASS6, RHBDD2, AL136172.1, ATAD2B, CLPX, COPB1, TMEM167A, APOO, SLC39A10, CETN2, ARHGAP8,
DHRS13, METTL14, PDHX, MFN1, USP34, METTL2A, UBE2H, BLVRA, API5, AP3M2, ENSG00000283257, KIF14, MGAT5, STAMBPL1, ENSG00000145979, MCAM, SNRPA1-DT, HNRNPA0, RTF2, ENSG00000231808, ENSG00000236591, ENSG00000216775, CDK1, CEP295, RN7SKP91,
ANKRD34A, ZNF219, EEF2, ZFP30, FBXO25, AC142472.1, ANKRD17, CRYGN, GAMT, CSTF2, DDX11-AS1, RSBN1L, SCAF1, LOC124903074, MTCO1P11, PTCH2, MSX1, STARD13, ENSG00000260526, TTC7B-AS2, B4GALT1-AS1, AC002310.2, ZNF740, STK10, POLR1B,
NKAPP1, ENSG00000244167, TMSB4Y, AL590867.1, ARHGAP21, MYH2, ENSG00000259372, RNF115, FUS, DUSP21, TYMP, CDC25B, KDM1A, LOC101928008, RUSC2, F7, ARHGAP1, GRSF1, TRPM4, MIR6811, MYL2, CTSZ, AL161668.1, LCEP1, ESRRA,
C10orf88, MASP1, RNASEK, AC106791.2, PSMG3-AS1, NEK4, RPL41, AC138512.1, SRGAP2B, SLC33A2, SYMPK, C11orf52, PDS5B, BIRC7, STC2, AC004231.3, MAIP1, MICB, ENSG00000253688, SMAP1, AC124944.1, CARHSP1, VGF, TMEM260, SEC24B,
LINC02205, DYM, ARNT, ZNF570, SFT2D3, COL1A2, ENSG00000272721, TBX6, CCN3, SLC25A33, SLC1A3, SEPHS1P6, MTMR11, IRF3, XPOT, MED8, HPCAL4, RXRA, DCAF6, SNX15, TTR, ZGLP1, ELP6, CETN3-AS1, ENSG00000283064,
CXCL13, PEX19, AC135048.2, SYNGAP1, LOXL2, OSBPL3, GTF2H4, ISCA2, ZNF292, H2BC10, ENSG00000279140, TOMM20, ZNF816-ZNF321P, AC246680.1, MIR199B, PAPOLA, SPTSSA, SAPCD2, TAT-AS1, MAPRE2, NR3C2, TOMM20P2, MIR9-3HG, WDSUB1, CCZ1B,
AC011495.3, CALB1, RNY4P20, AC007881.3, DEXI, TLCD5, HMG20A, ERBIN, AFAP1, GAS6, ENSG00000273270, PCNX4-DT, COL4A6, SLC18B1, RAB21, RAB11B, FBXL20, KMT5C, TDP1, CNTROB, MTHFR, ENSG00000283147, AC068675.1, TRA2A, DSP-AS1,
PSEN2, THAP7, RALGDS, ENSG00000229715, DENND6A, AC004908.2, TIMM9, FAM171B, ENSG00000228201, SCN9A, DHRS7, AC007780.1, NEDD1, ARID2, MYCL, ZNF677, OVOL2, HEG1, MST1R, HIPK2, SHROOM2, SNAPIN, OFD1P17, ENSG00000272741, CTNNA1-AS1,
PNPLA7, WBP4, ZSCAN9, METTL26, CLCNKB, AP002856.2, YY1AP1, GALE, LURAP1L, PDE4B, CEPT1, ENSG00000279063, STAG1, SPART-AS1, RPS16, MKX, LINC03017, SIAE, MIR3180-4, ENSG00000280152, CYP26B1, HYI-AS1, EVC2, BTC, DGUOK-AS1,
ENSG00000253257, SEC24D, TNFSF4, ARPC1A, TET3, POM121C, DDX47, OLA1, PDCD7, ENSG00000254286, EIF4A2, PABPN1, MED26, AL132801.1, RNF111, ENSG00000233058, AMZ2P1, ENSG00000243300, RTBDN, TOMM6, ZNF670, ZMYM2, STOML2, RAB11FIP2, CEP72,
MBP, WWC2, SAP30-DT, BTBD19, ANAPC10, ENSG00000243802, PART1, PNPLA3, POPDC1-AS1, ANPEP, REV1, SMIM14, KBTBD2, ARC, ENSG00000231147, DDHD2, ATP11B, KCTD7, UST, DDX27, TBX5, BAIAP3, CCDC81, ENSG00000245281, MIR3934,
TEDC2, LOC105373953, GCHFR, SERAC1, PTRHD1, PPM1N, KCTD10, LEF1-AS1, PSEN1, RGS20, FANCL, ARHGAP11A, TIMP4, TRIM3, SNORD25, SHISAL2B, PER2, ANKRD20A11P, TMED3, HIST2H2BB, ATF6, KLHL18, LAT2, ENSG00000226803, ZNRF1,
ZNF143, REV3L, SUCLG2-DT, AC109471.1, YBX1, ENSG00000258728, DHODH, SYT9-AS1, AKR1B1, RNU6-784P, RNU2-37P, STAT5B, SHPRH, PIEZO1, PEX10, RIMKLA, PSMC6, DBF4B, OLFML2B, ENSG00000270316, TMOD2, VSIR, EDF1, RNU6-8, RNU6-999P,
AC009102.2, ZNF195, P2RY13, ENSG00000235121, CCM2L, ACER3, LOC124904039, USP31, CYP24A1, RN7SL2, SH3RF1, BANP, DPY19L3-DT, TUBGCP5, LINC02742, PDK2, YTHDC2, AL034374.1, UBE2F, CNRIP1, UBXN2B, OSGIN2, RCE1, RALBP1, PLAGL2,
CEBPD, ENSG00000257379, NDUFAF1, RASGRP2, ENAH, FKBP2, TXN, PRPF4, RBMS3-AS2, GDI2, PARK7, FAM86GP, ZFC3H1, MALAT1, SH3TC2-DT, PPIC, ENSG00000280104, NUDT16-DT, BCO2, ENSG00000239899, MIR3663, ENSG00000064489, ZNF627, TLCD3B, THSD1,
FRG1BP, VASN, SMKR1, ADARB2-AS1, SCARA5, PHAF1, SRP9, ENSG00000266306, RNU6-178P, SLC49A4, LINC02815, CTDP1, RBMXL1, LINC00620, PHF12, CHN1, WDR1, TMED7, PCGF1, SNRNP35, SZT2, UBXN4, FAM3A, NOSIP, DNHD1,
ITPR3, LINC00184, NRBP2, BROX, MARCHF8, ASB7, ENSG00000253603, OSGEP, ACOXL, MAPKAPK2, MMP28, AL023284.4, OST4, ZNF35, RNF8, ENSG00000258655, ENSG00000137843, LINC01767, COL27A1, SMAD6, HILPDA-AS1, PRELID3A, AC068418.1, NAXD, ENSG00000281501,
RNU6-7, ENSG00000272524, GABARAPL1, ENSG00000267395, AIMP2, EPB41, IRX5, RPL7AP80, LINC00485, ANXA3, ENSG00000253852, LRRC74B, NUP37, SACK1E, BMAL2, ZNF79, FOS, AP4M1, RIN1, AC009271.1, RNU6-563P, SERTAD3, LINC01944, ENSG00000258539, WDR74,
ENSG00000133961, UBN2, ARHGAP26, VCAN, TRPC6, AC103952.1, HNRNPA1, CHST2, DDX39B-AS1, MAN1B1, KLF2, TMEM201, ENSG00000258793, SC5D, PPIP5K2, ENSG00000273046, DAB1, PAICS, BORCS7, STIMATE-MUSTN1, ICAM3, ELF1, MYL6B-AS1, NOP35P1, ENSG00000267140,
ZNF596, RB1CC1, TTC14, PSD4, NAGA, CHAF1A, ABCA17P, ENSG00000271749, RRP12, NFIA, PHETA2, TTC3, ANKFY1, SPC24, RN7SKP194, SLC12A8, ENSG00000223478, AL589843.1, AC003009.1, TUBD1, TFF1, SIK3, PTPRCAP, ENSG00000226355, MYH9,
NUAK1, TMEM106A, TENT4B, CRK, MKNK2, TRAJ31, POMGNT2, MX2, TMEM181, TTI2, SEL1L2, CXXC5-AS1, RORA, NPHP4, ENSG00000267188, TOMM70, CGGBP1, PSMC4, MYB, NETO1, BICD2, EIF2S2, PSMA2P3, PPAN, ENSG00000233780,
LINC02352, EFR3B, NDUFS7, SLC5A3, URM1, HSP90B1, RPL13A, TAPBPL, ENSG00000280211, ENSG00000229931, ENSG00000269646, LHFPL4, TMPRSS3, KRR1, INTS11, ENSG00000225975, CPT2, LIX1L-AS1, ARFIP2, SHOC2, ATG2A, RNF182, OSBPL6, ENSG00000226435, CBR4,
PLCB4, ENSG00000239556, AC090527.3, LOC105374171, PRKAR1A, PSMD7-DT, TMEM229A, DYNLT5, AL020997.2, PFKFB3-AS1, INVS, ZFHX3-AS1, ENSG00000255497, PMEL, GMPS, LINC00680, PRKCZ-DT, H2BC12, FANCD2OS, DPYSL2, ENSG00000279971, LRRC8D, ZSCAN26, RNF214, WDR27,
FBXO36, TSC1, CTNNB1, RPS10, OGA, LOC105274304, SEPTIN7, EBF3, AL023806.1, AC104564.4, FBXO31, CYB5R5, ANXA2R, ZNF585A, SNAP47, ZC3H15, NGF, ASAH1, PIH1D1, KIF22, ACAT2, MSH5, ENSG00000260455, PTGFRN, CSTB,
RPS6KC1, MIR4669, SLC25A32, LINC01431, RABGEF1, CENPB, MLLT1, MRPL30, C22orf46P, TYMS, PRMT5, MEGF9, NFKBIZ, KTI12, HOMER1, PCK2, ZBTB14, DORIP1, NDUFB8P1, RHOG, SLC2A9, MYL9, DSEL, ENSG00000249590, DNAJC5,
ADSL, LINC01549, TAF6, FTSJ3, ENSG00000256566, EPHA3, ENSG00000279827, ENSG00000263212, CCT5, WDR5, BLOC1S2, SMG1P5, STK32C, DERL2, PNRC2, LGALSL, FNDC5, EFL1, PAPLN, DHX35, TMEM44, RNU6-89P, DIAPH3, AL022313.2, AKAP11,
LOC100287808, PLD1, AC012442.2, ZNF213, CPLANE1, ENSG00000276678, LOC105370532, ENSG00000227141, ENSG00000250299, ENSG00000236021, UBE2L5, TEAD3, TMEM121B, CDK17, ENSG00000258653, PDZK1, CDON, OAZ1, MIR3613, PTTG1IP, MIR6720, PPT2-EGFL8, AC027290.1, CELF3, PES1,
GNPAT, GLIS3, DDX41, ENSG00000260000, ENSG00000258186, GDPGP1, LOXL1, TMC6, CYB5R3, HEXIM1, AC080013.3, ENSG00000275468, ENSG00000237854, LGALS1, AC244034.2, VWA1, KRCC1, CCDC87, AIG1, ZP1, TRMT61A, AC073314.1, AC005162.2, CALCOCO1, ZFP69B,
FAM177B, PWWP2B, TRIM45, SIN3A, ELMO2, CAPN7, NCALD, MAP2K5-DT, EFEMP2, ENSG00000279504, NANP, MMP1, AC104564.3, AC023794.5, CCDC9B, TOMM5, ENSG00000255507, ENSG00000243501, ENSG00000266304, CPSF2, EPOR, MT1X, ENSG00000261242, AC018690.1, CHKA,
ENSG00000226652, VEGFD, TEDC2-AS1, EIF2AK3-DT, MATN2, DCLRE1A, SMPDL3A, PTGS2, CDK2, NCAM1, NSG1, ENSG00000227540, GNG4, SRD5A3-AS1, SWAP70, RBFOX3, H2BC4, SUGT1, JMJD7, ENSG00000256552, NSD2, LOC400622, C5AR1, EIF2S1, BSCL2,
NDUFC1, TMEM132B, TFRC, CTTN, MIR3154, TPRG1L, AC108134.2, UTRN, LINC01444, CYSTM1, CLUH, RPS10-NUDT3, RBMX2, RRAGA, PARP3, ZNF850-DT, RNF41, YPEL3, ENSG00000269961, RAB22A, NUFIP2, USP39, HCG18, CBX4, MIR4289,
LOC101929106, ARLN, HDAC2, CBFB, ENSG00000248092, FMO9P, PAIP1, CACNB2, ENSG00000271874, H2BC7, GCN1, EXO5, USP38, LINC01376, ENSG00000273724, PKIG, AF124730.1, JKAMP, ENSG00000240006, TMC7, ZBED8, NGDN, AC020659.2, ENSG00000238266, TAP1,
ENSG00000266913, MRPL57, ARSA, LRRC14B, ITGAE, SNX30-DT, FAM3D, MIR3913-1, SMARCC1, SRRM3, ENSG00000237499, FSTL3, KLK6, UBR5, COMT, RASAL1, CIP2A, SYNE2, F11R, PSMB4, ENSG00000206145, MIR5684, PSMD6, HACD1, MRPS30-DT,
IKBIP, AC010487.3, LOC101929718, DNAAF11, AASDH, AC027682.6, HPGD, LINC01460, PGAM1, SDCBP2, RNF144A, CPEB4, UTS2, PARP8, SNORD19, RNU4-73P, IPO11, TMEM185B, AC008764.5, KANK2, FILIP1, ITGB8-AS1, AC245884.8, DKK2, LDLRAD3,
AKR1B15, ABCB6, WDR81, STXBP5-AS1, DCLRE1C, CDKL1, DMTF1, LINC02293, LIPC-AS1, HMGB3P22, SNHG12, AMOTL1, ENSG00000233509, AC073323.1, WDR17, ENSG00000237775, FOXA1, FECH, ENSG00000232736, AC008763.1, MAPK9-DT, LINC02709, ENSG00000229388, POC1B-GALNT4, TMC5,
GREB1, SPAG7, FAAH2, TKFC, DUSP11, ZNF430, LRIG3-DT, HK2, NOS2P4, LOC124904642, HTR5A, MOCS3, BCL2L1, H2AZ1, PLEKHS1, ENSG00000279086, KIF13B, HAUS8, CDK2AP1, BAZ2A, HCG15, NGFR, FTO, FASTKD4, ZCCHC7,
ENSG00000260282, ENSG00000272446, SPRY1, RIBC1, KAT7, A4GALT, RIC8A, GCC1, AQP5, MGAT4A, CCDC62, AL162274.1, HCN3, FDXACB1, CDYL-AS1, PCNX4, AAK1, COPG1, AC015912.3, RNF166, GAPVD1, RAD51C, USP51, ABCA11P, ENSG00000205579,
TRMT1, ENSG00000233008, SULT6B1, ASCL2, RIN2, AQP11, AP4B1, H2BC16P, EPHX3, NR6A1, ABHD3, GAREM1, RABGAP1, WASHC2A, RNVU1-2A, ENSG00000213160, MIR4511, DNAJC19, ANKRD9, ENSG00000251003, RBM28, PRSS16, MIR7973-1, FBLN7, AL049775.2,
ZBTB16, TARBP1, RRP1B, VAMP4, KPNA2, AP3B1, EPHB4, TP53INP1, CCDC15, AC073389.1, ENSG00000276496, MT-TQ, MECR, GPC1, KCNMA1, SHPK, MIR3921, LINC02458, MIR616, LOC101926964, MSANTD4, AP001432.1, SEL1L, GAS2L1, LRSAM1,
PLPP3, ARNT2, MELTF, LRIG2-DT, TDRD6, KCTD8, ZNF550, FST, KIAA1143, NEK2, AC007601.2, ENSG00000264187, ENSG00000261420, CHRNB4, ENSG00000237054, ZNF830, VPS54, COL1A1, MRPL28, THUMPD3-AS1, MCEE, TMEM18-DT, MMP11, TRIM44, CRY1,
AL392023.1, KLHL8, GUCA2A, KIAA1191, FAM133B, RNPEP, ADCY5, C1orf122, FARSB, YARS1, ENSG00000226967, ZNF354A, PHTF2, NQO2-AS1, LINC00886, OPHN1, ZNF630, BEGAIN, MIR7155, PBRM1, TMEM67, HLA-DRB6, BOP1, ADPRH, ECPAS,
AC090360.1, ARL13B, NUP85, ENSG00000253582, DOC2A, AC027449.1, RABEPK, ENSG00000266865, CYRIA, ENSG00000258924, ZSWIM5, S100A11, AC053503.5, MECOM, AADAT, MNT, DAB2IP, AC027277.2, CKMT2-AS1, KHDC1, PURG, USP38-DT, ERMARD, NEIL3, H3-3B,
PARD6B, GOT1-DT, CCP110, ENSG00000244213, KRT16, AC106028.4, ASGR1, ENSG00000231920, ZNF687-AS1, CHRNA1, LACTB2-AS1, RC3H2, SKP1, PGAP3, UBAP1L, AGAP1, ENSG00000236269, BCO1, ENSG00000273341, ADGRA2, INTS14, BTNL9, CTDNEP1, CPEB1-AS1, PCDH12,
AC090559.2, ENSG00000260233, SPATA33, UBA7, ANKRD2, ENSG00000278382, EIF2B5, MIR6715B, PRRT1B, NECTIN3, RUVBL1-AS1, WNT9A, HLA-H, ENSG00000231276, DMXL2, PRMT7, AL359878.1, DIDO1, AL359764.1, SLC8B1, USPL1, ZNF628, ZNF260, ZNF234, ABCC1,
CYLD, ENSG00000228111, MAD2L1BP, NUDT8, MAVS, CTNNA1, OTUD6B, PAQR5-DT, RN7SKP175, CRTAM, ZNF337-AS1, ENSG00000237875, IL15RA, HINT2, DGAT2, SMC1A, PRKCI, PARD6A, SLC4A2, ZBTB37, TCN2, GCA, RPS28, MIR8074, UPP2,
HJV, PIKFYVE, PPM1J, ELMO1, NFKB2, NODAL, ZBBX, TLK1, PKN1, ERGIC1, STAP2, AC009309.1, MRPS22, UNC79, LARP4B, SCN4B, AC105137.2, AC135050.4, GPR37, LRP10, ENSG00000225365, ZNF579, ZDHHC4, CORO1C, AC099681.2,
CTBP1, CFL1, KY, PDE1B, RNU6-823P, SYT2, FAM174B, NUP54, DNAJC9-AS1, POLG, MT-TM, ENSG00000269014, DSTYK, MEIS3P2, ENSG00000263884, SPACA6, BRPF1, PPP1R12C, NOP16, TRAM1, ENSG00000226747, ENSG00000144785, ENSG00000270562, NCOR2, GTF3C1,
PLEKHM3, LOC105376892, TWSG1, AC242426.2, MED29, ASB16-AS1, TUBA3FP, RNU6-1, PLOD2, NF1, PCMT1, ENSG00000240050, TENT2, RER1, GPR35, AC116021.1, AC018521.2, CCDC184, BIN1, ENSG00000248288, AL121578.3, STX3, ASB5, SF3A3, PFDN2,
ARPC3, WWTR1, PIAS1, UBE2W, PIPOX, EPHB1, C1RL-AS1, ENSG00000256640, NCKIPSD, RN7SL211P, SLC39A11, NACA, ABHD17C, MIR210HG, CFAP90, C14orf93, HHATL, GPBP1, CENPK, AC091564.6, AP005120.1, RNU1-129P, FYB2, KLHL7, SRP68,
KRABD1, AC026191.1, LINC01864, EVPLL, AL080317.1, TMEM177, LRRIQ1, NPC2, WDR90, AC118755.2, YWHAB, IL17D, Z95114.4, FAM222B, TM6SF1, ALG8, SPATA18, CDIP1, RPS14, CLCN3, MRPL35, ZDHHC5, IL4I1, TBL3, ATP5MC1,
HDAC11, CENPU, TLCD4, AC079834.2, ENSG00000220804, ECD, ENSG00000230021, CLNS1A, DUSP16, PRRG2, PLCD1, ABCF2, MIR762HG, TET1, IL17RB, PGM5, DDR2, ENSG00000241622, TMEM200B, ZNF594, MICAL1, FAM66B, ARFGEF1, MT-TV, TIPARP,
DARS2, NANOS1, FOXF1, LINC01703, SIPA1L3, RAB13, ICMT, CD63, ENSG00000237978, EML3, WNK1, VAMP2, TLE6, ENSG00000280217, ANKRD55-AS1, LOC122526780, ACOT7, HOXA11, L3MBTL4, TPST2, MTARC1, THNSL1, RPL37, ENSG00000259753, KRTAP4-11,
RIPOR1, SCIN, WASF3, GNAO1-DT, ZFAND5, DDX20, TAFAZZIN, ENSG00000256030, SP140L, ZIC4, LGR4-AS1, NMRAL1, PSMB1, ENSG00000269054, PSMA6, DNAAF4-CCPG1, MIR587, PLPPR3, ENSG00000233516, ACTR2, PGM1, BDP1, TUBB2B, AC211476.2, C6orf132,
Z97353.2, KCTD5, ECI2, LRRC1, PPIB, SS18L2, RAD18, TEKT3, PATJ, WASHC2C, ZNF652-AS1, RNY1P16, AL359636.1, MBD3, TDG, CLIP4, SDAD1, ENSG00000258999, NIPAL1, GINS4, ENSG00000283590, GMNC, AGBL5-AS1, BTBD9, PHYHD1,
STYK1, RNF149, BKGD, ACP7, MAP3K10, COG1, MUS81, KIF18B, STAT2, CARD19, LOC105369306, RGP1, LAMA1, LARP4B-DT, TSTD1, KRTCAP2, MINCR, MIR4521, FP565171.1, CYB5R1, CALR3, ENSG00000258658, NDUFAB1, LINC02303, ENSG00000283515,
HCFC1, EEPD1, RN7SL635P, LACTB, MACO1, AP001178.1, ESRRB, LOC107984948, CCAR1, STAMBP, SFR1, ERCC6, ING5, SEMA3D, ENSG00000266155, PRKAG1, ADIPOQ, IFIT3, ITSN2, AC010997.2, AC121761.2, DEDD2, IFNAR1, BOLA3, AC055811.3,
PTCD2, MGA, NOP58, TSGA10, ENSG00000275406, ENSG00000249679, UBE2D3, RASGRF2, CCDC181, ENSG00000273297, EXTL1, ADAMTS3, BOLA1, NTN3, AC087623.3, ENSG00000226900, STAM2, SNHG15, SUPT20H, LOC105374796, RAB19, SRRM5, ASNS, PODNL1, CA13,
CAV1, AC115102.1, STX11, ARAP1, TBC1D5, C2CD3, GPR158, ST8SIA4, AL162713.1, MAFA, BATF3, PAK1IP1, LINC01508, FHDC1, NCOR1, LOC101927687, TFF3, AL161638.2, LRRC15, CLPB, ENSG00000259602, POP7, ENSG00000273512, AKAP1-DT, TNFAIP6,
BAG5, DISP1, ARID1A, EFNA3, ENSG00000254789, ATG4B, TMEM8B, AP2M1, RNU6-369P, AC025162.2, IL12RB2, RNU6ATAC32P, SLC41A3-AS1, RFX5, WDR82, TBC1D32, ENSG00000205625, ST7L, TUBB3, UBE2E1, ENSG00000258285, ZNF414, PPAT, SF3B6, DBR1,
INTS1, ATP6V0E2, ENSG00000254638, ENSG00000224988, ENSG00000254182, FGF10, ENSG00000228289, ENSG00000279144, PDE8A, LAD1, IL20RB, VPS26A, PGAP6, ENSG00000256540, CRNKL1, RN7SL519P, TUBB2BP1, ENSG00000233711, ERO1B, AC022706.1, DMAC2, MPDZ, GPD2, AC005746.2, ENSG00000248334,
PSRC1, MIR5093, SEC11A, RPS6KA5, TNFRSF14, LANCL2, SULF2, FXYD6, IQCE, IMP4, LHX2, AL691482.3, FOXQ1, LINC02652, LINC01409, ENSG00000267278, PLAU, WDTC1, CNEP1R1, PRICKLE2-DT, DTD1, INSIG1-DT, LRRC34, PPFIBP2, AL357033.3,
FAM151B, CADPS, TMEM107, SBF2, KAT6B, WDR38, VIRMA-DT, NIBAN3, OSMR, NEMP2-DT, DACH1, PDXDC1, EMG1-1, TUBB8P7, IFIH1, MYPOP, BCL9, BCL2L11, PLEKHB2, ENSG00000232504, ENSG00000267282, PSD3, CASC9, ENSG00000224311, HBA1,
ZFTA, PICK1, ENSG00000178734, CCDC13, ENSG00000275613, CUEDC1, PDIA4, GBP3, ENSG00000231840, VAT1, COL4A1, EIF4EBP1, RDUR, POU2F3, ELAVL1, ATP6V0A4, MAP3K15, IMPG1, H3C9P, CD99, CTCF, LOC124904048, TRPM3, ENSG00000242136, RNA5SP493,
SLC41A2, DYNLT3, CKAP2-DT, COX6C, SHARPIN, ENSG00000259280, AC124069.1, GNB1L, FRMPD1, AL359915.1, RPRD1B, EIF6, TNIP3, KATNIP, MIR3153, NR2F6, PRKCA, GSTM4, ENSG00000219222, AL645608.1, AC100778.2, ZWINT, YBEY, CCNO-DT, LHPP,
BRD8, TUBG1, ARHGEF17, ITGB1BP1, ENSG00000236527, RAB8B, GALNT16, TRAK1, ENSG00000237276, ENSG00000272894, MIR1915, MAX, FKBP7, POLR2F-AS1, AC087623.2, MAN1C1, NCBP2, ENSG00000282278, PSMD14-DT, IMMT, GRHL1, CCNT2, ALDH3B2, TMEM106C, LEMD1-DT,
PDIA3, LONRF1, ZNF230-DT, AC044849.1, ENSG00000213148, DDX55, DYNLL2, TAF6L, SLC25A35, CRYZL2P, ZDHHC18, ENSG00000251537, MYG1, KCNN4, DPF3, CDK5R1, SPINK2, TRIM36, ZNF536, ATP6AP1-DT, AC104521.1, LOC124907890, AC007953.1, C5orf24, CENPW,
TRIM47, RRAS2, SNORA7A, NPLOC4, FAM229A, MOCS2, CHPF2, ATF4, USP43, GOLGA4, NECAB2, ZNF669, NDRG3, ENSG00000213888, GNB2, MYOZ3, EIF5, IZUMO4, RNU5F-8P, KCNIP3, GNB4, DPY19L2P3, CYSLTR2, TFG, SFTA2,
SNHG10, ANKRD6, ANAPC13, SMARCA5, MEIG1, LIPT2-AS1, TROAP, ENSG00000233124, EAF1, TMUB2, TAPT1, ENSG00000267582, CRPPA, MAPKBP1, ENSG00000254483, PPWD1, PDP2, TRGJP, AC087752.3, SPARC, GCDH, ZNF789, ZNF484, CAB39, UBXN7
